# ZNF705G (zinc finger protein 705G)

Organism: Homo sapiens
Source: ChEA3 tissue library, upper GI
Content: genes co-expressed with the factor in samples of this tissue

Co-expressed genes (300):
PRR13P3 CDRT15L2 CTD-2144E22.11 RP11-104H15.12 IFNL4 AKIRIN1P2 RP11-167N4.4 RP11-323C15.1 CTB-60E11.11 DNM1P38 OR14K1 MTATP6P9 AC073072.6 OR2T35 OR51F5P TAAR4P RP11-627K11.5 RP13-13A3.1 CTB-147N14.4 OR2W1 RP11-411G2.1 OR8J1 CABS1 OR52N3P RP11-708H21.1
RP11-191H23.1 DRAXINP1 FTLP19 CER1 UBE2DNL RP11-274J15.2 SHROOM2P1 ZNF317P1 RP11-78E6.1 SLC6A6P1 TRAV8-2 AC005357.1 PATE1 CTC-559E9.9 MKI67P1 RPS26P34 RP11-680E19.2 RP11-77B22.1 RP11-89B16.2 PRPS1P1 VPREB1 AC005034.2 GSTA7P RP11-715F10.6 RP11-97N10.1
KB-288A10.17 RP11-123J14.1 MTCYBP17 CTB-186H2.2 AC025750.5 CTC-550M4.1 OR4S1 CST9LP2 RP1-172I22.1 OR6K3 RP11-1325J9.1 SAA3P VPREB3 CAMP ABCD1P3 C1QL2 ST13P16 PIGUP1 RTP2 IGHVII-51-2 RP11-421K23.1 CTAGE16P OR8U1 ERVW-2 SPATA31E2P
GCNT2P1 CH507-9B2.2 GOLGA2P1 IGLL1 OR7E35P RAB42P1 OR1N1 KRT8P17 RP11-510D21.2 AC128677.3 BPIFA3 RP11-474L11.3 ELK1P1 EPPIN-WFDC6 OR10G3 NUP210P1 AP1B1P2 RP11-265D19.8 OR6K6 CFL1P8 GAPDHP50 OR7E157P RP1-319M7.2 DPRXP2 RP11-718B12.1
RP11-344L13.1 TRBV30 IFNL2 RPS15AP18 BIN2P1 GAPDHP24 RP11-60E8.3 RP11-270L13.1 RP11-344N17.6 RARRES2P8 CFHR2 RP3-343K2.4 RP11-126O22.9 CAPN11 RP11-56P9.8 RPL31P58 SNRPGP13 HSD3BP3 CCDC169-SOHLH2 RP11-162O12.1 ISCA1P2 RP11-566F5.1 RP11-820K3.4 TTLL8 RAB11AP2
RP11-94P11.3 TRBV15 DNTT RP11-1109M24.12 NDUFB9P2 RP11-525E9.1 AC008132.14 LLPHP2 RP11-577N1.2 IL9RP2 RP11-715G15.2 RP11-618I10.2 FAM166AP6 RP11-8P13.1 OR4K7P CYCSP6 AL031601.5 DNM1P31 RP11-296C13.1 RP11-20B24.3 OR51A5P KRTAP5-3 VN2R10P TRAV19 NCR2
ACTR6P1 SPAM1 ARPC3P5 RCN1P1 PSMA3P1 GNAT1 MBD3L5 RP11-300I6.5 RP11-166O4.4 RESP18 RP11-313I2.10 KRTAP4-6 USP41P EIF5P2 TAF9BP2 OR1P1 GAMTP2 DYNLL1P6 RP11-38O23.3 CTD-2319I12.3 DNAJA1P5 NOS2P4 RP11-622J9.1 RP11-580P21.1 RPL23AP28
NOC2LP2 OR52N5 RP4-792G4.3 CTC-280C13.1 KRT18P1 TSEN2P1 POM121L2 RP11-1174L13.2 VN1R34P ROCK1P1 AC062016.2 AC103564.6 RP11-361A23.2 RP11-96J19.4 AC090018.1 SEPTIN14P1 RARRES2P3 EI24P1 HIGD1AP10 RP11-459O16.7 MTND5P7 RP11-774G5.1 RP11-108N13.1 OR4C3 CTC-447K7.1
RPSAP65 RP11-231P20.5 KCNU1 APOOP4 ARHGAP36 RP11-379K17.2 RP1-131F15.2 MRM3P2 OR8U8 KRABD5P1 CD1B BX072566.1 VN1R88P ABCD1P2 CTD-2014N11.2 OR10G2 MTCO2P17 RP11-69A21.2 C2orf78 ATP5PBP6 NCBP2L LL22NC03-80A10.11 SOHLH1 RP5-1189B24.1 RP11-700P18.2
RP11-767C6.1 RPL7P42 KRT18P66 OR51A6P MAGEB4 SCGB2A2 RP5-891H21.1 TRAV3 CTD-2542C24.14 GS1-124K5.8 RPL5P20 TPSP2 RP6-24A23.6 MTCO1P39 ANHX BPIFA1 RP11-706C16.13 RP11-56O18.1 RP1-223D17.1 RP4-560B9.5 PSMC1P7 AC079781.7 RP11-48L13.1 TMEM247 GABARAPL3
TRAV8-3 RP11-404K5.3 OR5AK3P RP11-60C6.8 AF196972.3 TPPP2 IGKV1-13 AHCYP2 GLDCP1 AC006116.14 AC002984.2 RP11-294C11.11 LCE4A CH17-232I21.1 RP11-350G8.4 REREP1Y SALL4P6 CH507-152C13.3 RP11-564P9.1 RP11-379K17.5 RP11-693J15.3 CTD-2302A16.2 AC005255.3 RP13-24G8.2 AC109815.2
OR8A2P RP11-360O19.1 APCS RP11-131M6.1 SLC22A12 ALDH7A1P3 AC103563.2 MCFD2P1 KRT2 GUCY2EP RP11-56P9.4 MTND5P32 LILRP2 MBL3P RP11-481L19.2 RP11-183K14.1 IGKV1OR2-6 UPK3A PUDPP2 RP11-331H13.1 TRIM51DP RP11-397G17.1 C12orf71 KRTAP9-3 NPIPB1P
